AUAR(WBbt:0003871)
Caenorhabditis elegans, WormEnrichr library Anatomic Associations WormBase 2018

Set type: genes associated with an anatomical structure

Genes (32):
- cam-1 (Tyrosine-protein kinase receptor cam-1)
- che-7 (Innexin)
- csk-1 (Serine-threonine/tyrosine-protein kinase catalytic domain-containing protein;Tyrosine-protein kinase csk-1)
- cylc-2 (Lipoprotein)
- dkf-2 (Serine/threonine-protein kinase dkf-2)
- dop-6 (G-protein coupled receptors family 1 profile domain-containing protein)
- eat-4 (Major facilitator superfamily (MFS) profile domain-containing protein;putative vesicular glutamate transporter eat-4)
- flp-10 (FMRF-Like Peptide)
- flp-11 (SPLDEEDFAPESPLQ-amide)
- flp-8 (FMRF-Like Peptide)
- flr-4 (Serine/threonine-protein kinase flr-4)
- gcy-12 (Receptor-type guanylate cyclase gcy-12)
- ida-1 (Receptor-type tyrosine-protein phosphatase-like ida-1)
- mps-4 (MinK-related peptide, potassium channel accessory subunit protein 4)
- nhr-67 (Nuclear hormone receptor family member nhr-67)
- npr-1 (Neuropeptide receptor npr-1)
- npr-17 (putative G-protein coupled receptor C06G4.5)
- npr-22 (Neuropeptide receptor 22)
- npr-5 (G-protein coupled receptors family 1 profile domain-containing protein)
- nssp-62 (Neuropeptide-Like Protein)
- pnc-1 (nicotinamidase)
- rig-1 (neuRonal IGCAM)
- rig-6 (Contactin rig-6)
- ser-2 (G-protein coupled receptors family 1 profile domain-containing protein;Tyramine receptor Ser-2)
- src-1 (Tyrosine protein-kinase src-1)
- sre-4 (Serpentine Receptor, class E (Epsilon))
- tax-6 (Serine/threonine-protein phosphatase 2B catalytic subunit)
- tyra-3 (G-protein coupled receptors family 1 profile domain-containing protein)
- ugt-50 (Putative UDP-glucuronosyltransferase ugt-50;UDP-glucuronosyltransferase;glucuronosyltransferase)
- unc-103 (Cyclic nucleotide-binding domain-containing protein;Potassium voltage-gated channel unc-103)
- unc-9 (Innexin;Innexin unc-9)
- wrk-1 (Ig-like domain-containing protein)
